developmental delay-immunodeficiency-leukoencephalopathy-hypohomocysteinemia syndrome
Homo sapiens, GenCC gene-disease validity submissions

Identifier: MONDO:0850071

Genes (1):
- NFE2L2 (NFE2 like bZIP transcription factor 2): supportive (autosomal dominant, Orphanet) PMID:31953710
